Tuberculosis, Pulmonary
Homo sapiens, Enrichr library DisGeNET

Set type: genes associated with a disease
Resource: https://www.disgenet.org

Genes (168):
CD209, CCL4L1, ARAFP2, LAMP3, IL1A, MIR499A, ISG20, AHSA1, IL23A, TLR2, CCR5, TLR4, TRPV5, MYDGF, TLR6, P2RX1, CTLA4, IL2, MARCO, GRAP2, CCL4L2, RELA, CA12, IL10, HLA-DQA1,
IL12B, TOLLIP, ALOX5, ARMC9, TRPV6, P2RX4, EGFR, P2RX6, CDX2, IL5, TNF, STAT4, CD9, SP110, CD247, CCL2, SLC11A1, FTO, SIL1, CXCR4, CXCL10, WNT3, IFNG, POLDIP2, MRC1,
CCR2, FOXO3, FHIT, KLRK1, IL17A, MSI1, KLRC4-KLRK1, MIR30C1, TRC-GCA24-1, IFNGR2, RBM45, LSAMP, IL4, HSD11B1, P2RX2, ABCB1, TIRAP, MIR29A, CCL5, NFKB1, HLA-A, NAT2, PSMB8, IFNGR1, INTS4,
MMP1, NOS2, RHOF, THBD, TLR9, P2RY2, LTA, HLA-DRB1, ESAT, IL1B, IL18, RNF34, CD36, MYBBP1A, LTA4H, ZNF410, MBL2, VDR, AGMO, GIT1, MIR146A, CCL4, P2RX5, ASAP1, HCST,
P2RX7, CYP2E1, PTX3, NTM, CXCL8, TGFB1, KIR3DL1, CCL3, IL6, TPPP, HAVCR2, IRGM, TLR8, TLR1, HLA-DPB1, SLC7A1, NCAPG2, GZMA, P2RX3, IL12RB1, LOC105369230, PDE6B, TOX, GEM, CD14,
TMED2, CXCL9, IL17D, ITIH4, MT1JP, FCN2, CRK, IL2RA, MIR149, YY1, CRAT, BTNL2, CAMP, SLC7A2, MAPK1, IFN1@, SLC34A1, GIT2, SFTPA1, HLA-DQB1, CHP1, MAPK14, MIR30C2, NOD2, CD27,
P2RY1, HLA-B, AKR1A1, IL23R, PHB2, AIMP2, BMS1, MIR144, MMP9, IL27, CD81, ACACA, CR1, ICAM1, EBI3, NRSN1, SFTPA2, RNF19A
